# optic canal stenosis

Organism: Mus musculus
Source: Mouse Genome Informatics, Mammalian Phenotype annotations of single-gene genotypes

abnormal narrowing or constriction of the short canal through the orbitosphenoid bone at the apex of the orbit that gives passage to the optic nerve and the ophthalmic artery

Genes whose perturbation gives this phenotype (2):
- Tnfsf11 (tumor necrosis factor (ligand) superfamily, member 11): Tnfsf11<tm1Ywc>/Tnfsf11<tm1Ywc> PMID:22836362
- Tmem53 (transmembrane protein 53): Tmem53<em1Ikeg>/Tmem53<em1Ikeg> PMID:33824347

Identifier: MP:0030469
Synonyms: constricted optic canal; narrow optic canal; narrow optic foramen; narrow optic foramina; narrowed optic canal
Parent terms: is a abnormal optic canal morphology
